Organism: Mus musculus
Source: TFLink, small-scale evidence

Targets (1):
- Aldh1a1 (aldehyde dehydrogenase family 1, subfamily A1): inferred by curator [TRED]; PMID 17202159

Transcription factor: Tlx1 (T cell leukemia, homeobox 1)
